Organism: Homo sapiens
Source: Harmonizome dataset CTD Gene-Chemical Interactions
Set type: chemical
Association: gene-chemical associations by manual literature curation
Measurement: association by literature curation

Genes (74):
- ABCB11 (ATP binding cassette subfamily B member 11)
- ACE2 (angiotensin converting enzyme 2)
- ACHE (acetylcholinesterase (Yt blood group))
- ADIPOQ (adiponectin, C1Q and collagen domain containing)
- AGT (angiotensinogen)
- AGTR1 (angiotensin II receptor type 1)
- ALB (albumin)
- BDNF (brain derived neurotrophic factor)
- CASP3 (caspase 3)
- CAT (catalase)
- CCL2 (C-C motif chemokine ligand 2)
- CCL5 (C-C motif chemokine ligand 5)
- CEBPB (CCAAT enhancer binding protein beta)
- CRP (C-reactive protein)
- CXCL12 (C-X-C motif chemokine ligand 12)
- CYBA (cytochrome b-245 alpha chain)
- CYBB (cytochrome b-245 beta chain)
- DDIT3 (DNA damage inducible transcript 3)
- EDN1 (endothelin 1)
- EDNRA (endothelin receptor type A)
- EDNRB (endothelin receptor type B)
- FASLG (Fas ligand)
- FN1 (fibronectin 1)
- GDNF (glial cell derived neurotrophic factor)
- GFAP (glial fibrillary acidic protein)
- GGT1 (gamma-glutamyltransferase 1)
- HSPA5 (heat shock protein family A (Hsp70) member 5)
- ICAM1 (intercellular adhesion molecule 1)
- ICAM3 (intercellular adhesion molecule 3)
- IL10 (interleukin 10)
- IL6 (interleukin 6)
- INS (insulin)
- LIPE (lipase E, hormone sensitive type)
- MAPK1 (mitogen-activated protein kinase 1)
- MAPK14 (mitogen-activated protein kinase 14)
- MAPK3 (mitogen-activated protein kinase 3)
- MAPKAPK2 (MAPK activated protein kinase 2)
- MAS1 (MAS1 proto-oncogene, G protein-coupled receptor)
- MMP2 (matrix metallopeptidase 2)
- MPO (myeloperoxidase)
- NCF1 (neutrophil cytosolic factor 1)
- NCF2 (neutrophil cytosolic factor 2)
- NFKB1 (nuclear factor kappa B subunit 1)
- NFKBIA (NFKB inhibitor alpha)
- NOS2 (nitric oxide synthase 2)
- NOS3 (nitric oxide synthase 3)
- NOX4 (NADPH oxidase 4)
- NPHS1 (NPHS1 adhesion molecule, nephrin)
- NPPB (natriuretic peptide B)
- OLR1 (oxidized low density lipoprotein receptor 1)
- PPARD (peroxisome proliferator activated receptor delta)
- PPARG (peroxisome proliferator activated receptor gamma)
- PPARGC1A (PPARG coactivator 1 alpha)
- PTGS2 (prostaglandin-endoperoxide synthase 2)
- PTH1R (parathyroid hormone 1 receptor)
- PTHLH (parathyroid hormone like hormone)
- RELA (RELA proto-oncogene, NF-kB subunit)
- REN (renin)
- SEMA3B (semaphorin 3B)
- SEMA3F (semaphorin 3F)
- SLC18A2 (solute carrier family 18 member A2)
- SLC22A2 (solute carrier family 22 member 2)
- SLC6A3 (solute carrier family 6 member 3)
- SNCA (synuclein alpha)
- SYP (synaptophysin)
- TGFB1 (transforming growth factor beta 1)
- TH (tyrosine hydroxylase)
- TJP1 (tight junction protein 1)
- TLR4 (toll like receptor 4)
- TNF (tumor necrosis factor)
- UCP1 (uncoupling protein 1)
- UCP2 (uncoupling protein 2)
- UCP3 (uncoupling protein 3)
- VCAM1 (vascular cell adhesion molecule 1)

Gene set: telmisartan
Link: http://ctdbase.org/detail.go?type=chem&acc=C084178
